Organism: Schizosaccharomyces pombe
Source: Gene Ontology annotations
Aspect: molecular function
Evidence codes: IBA biological aspect of ancestor; IEA electronic annotation

Genes annotated directly (1):
- kgd2: enables, IEA; IBA

GO term: dihydrolipoyllysine-residue succinyltransferase activity
Catalysis of the reaction: N(6)-[(R)-dihydrolipoyl]-L-lysyl-[2-oxoglutarate dehydrogenase complex component E2] + succinyl-CoA = N(6)-[(R)-S(8)-succinyldihydrolipoyl]-L-lysyl-[2-oxoglutarate dehydrogenase complex component E2] + CoA.
Identifier: GO:0004149
Synonyms: dihydrolipoamide S-succinyltransferase activity
Parent terms: is a S-succinyltransferase activity; is a catalytic activity, acting on a protein
